vesicle organization
Saccharomyces cerevisiae S288C, Gene Ontology annotations

A process that is carried out at the cellular level which results in the assembly, arrangement of constituent parts, or disassembly of a vesicle.

Identifier: GO:0016050
Synonyms: vesicle organisation
Parent terms: is a organelle organization
Child terms with annotated genes: vesicle budding from membrane (34); vesicle coat assembly (9); vesicle fusion (41); endosome organization (37); secretory granule organization (1); Cvt vesicle assembly (3)
Aspect: biological process
Evidence codes: IBA biological aspect of ancestor; IDA direct assay; IEA electronic annotation; IGI genetic interaction; IMP mutant phenotype; IPI physical interaction

Genes annotated directly (12):
- EMP24 (Emp24p): involved in, IMP PMID:8862519
- SAR1 (Arf family GTPase SAR1): involved in, IDA PMID:16122427; IBA
- YPT52 (Rab family GTPase YPT52): involved in, IEA
- MST27 (DUP240 family protein MST27): involved in, IDA PMID:12925749
- MST28 (DUP240 family protein MST28): involved in, IDA PMID:12925749; IGI with MST27 PMID:12925749; IPI with MST27 PMID:12925749
- ATG27 (Atg27p): involved in, IMP PMID:12186856
- VPS51 (Vps51p): involved in, IMP PMID:12446664
- ATG19 (Atg19p): involved in, IMP PMID:15138258
- ATG21 (Atg21p): involved in, IMP PMID:15155809
- DNM1 (dynamin-related GTPase DNM1): involved in, IDA (happens during GTP metabolic process; part of membrane organization) PMID:21170049
- BST1 (Bst1p): involved in, IMP PMID:8862519
- UBC1 (E2 ubiquitin-conjugating protein UBC1): involved in, IMP PMID:11134048

Complexes and other annotated entities (1):
- MST27-MST28 vesicle formation complex: involved in, IDA PMID:12925749

Further genes annotated to more specific terms (105):
ANY1 ATG13 ATG15 BET1 BLI1 BLS1 BOI1 BOI2 BOS1 BRO1 CNL1 DID4 DOA4 ERP1 ERP2 ERV25 GCS1 GEA2 GLO3 GOS1 KXD1 LSB6 NEL1 NPL3 NYV1
PEF1 PEP12 PEP3 PEP5 PEP7 SAC1 SEC12 SEC13 SEC14 SEC16 SEC17 SEC18 SEC20 SEC22 SEC23 SEC24 SEC28 SEC31 SEC4 SEC9 SED4 SED5 SFB2 SFB3 SFT1
SHR3 SLY1 SNC1 SNC2 SNF7 SNN1 SPO20 SSO1 SSO2 STT4 STV1 SVP26 SYN8 TLG1 TLG2 TRS85 UFE1 USE1 USO1 VAB2 VAC8 VAM3 VAM7 VMA1 VMA10
VMA11 VMA13 VMA16 VMA2 VMA3 VMA4 VMA5 VMA6 VMA7 VMA8 VMA9 VOA1 VPS13 VPS20 VPS21 VPS24 VPS33 VPS4 VPS41 VPS45 VPS60 VPS74 VPS8 VTI1 YAP1801
YAP1802 YIP1 YKT6 YPR170W-B YPT1
